Set: cyp8b1
Species: Homo sapiens
Database: Harmonizome dataset GeneRIF Biological Term Annotations
Description: cytochrome P450, family 8, subfamily B, polypeptide 1. This gene encodes a member of the cytochrome P450 superfamily of enzymes. The cytochrome P450 proteins are monooxygenases which catalyze many reactions involved in drug metabolism and synthesis of cholesterol, steroids and other lipids. This endoplasmic reticulum membrane protein catalyzes the conversion of 7 alpha-hydroxy-4-cholesten-3-one into 7-alpha,12-alpha-dihydroxy-4-cholesten-3-one. The balance between these two steroids determines the relative amounts of cholic acid and chenodeoxycholic acid both of which are secreted in the bile and affect the solubility of cholesterol. This gene is unique among the cytochrome P450 genes in that it is intronless. [provided by RefSeq, Jul 2008] (NCBI Entrez Gene Database, 1582)
Set type: biological term
Association: gene-biological term associations from literature-supported statements describing functions of genes
Measurement: association by literature curation

Genes (3):
CYP7A1, CYP8B1, RORA
